# angiotensin-activated signaling pathway

Organism: Macaca mulatta
Source: Gene Ontology annotations
Aspect: biological process
Evidence codes: IBA biological aspect of ancestor; IEA electronic annotation

A G protein-coupled receptor signaling pathway initiated by angiotensin II binding to its receptor on the surface of a target cell, and ending with the regulation of a downstream cellular process, e.g. transcription.

Genes annotated directly (2):
- AGT (angiotensinogen): involved in, IBA; IEA
- AGTR1 (angiotensin II receptor type 1): involved in, IBA; IEA

Genes annotated directly: involved in, IEA (8):
- AGTRAP (angiotensin II receptor associated protein)
- SRC (SRC proto-oncogene, non-receptor tyrosine kinase)
- CAMK2A (calcium/calmodulin dependent protein kinase II alpha)
- ACE (angiotensin I converting enzyme)
- AGTR2 (angiotensin II receptor type 2)
- PLA2G2A (phospholipase A2 group IIA)
- CA2 (carbonic anhydrase 2)
- AHCYL1 (adenosylhomocysteinase like 1)

Further genes annotated to more specific terms (2):
MAS1, ACTN2

Identifier: GO:0038166
Synonyms: angiotensin II-mediated signaling pathway; angiotensin receptor signaling pathway
Parent terms: is a G protein-coupled receptor signaling pathway; part of cellular response to angiotensin
Child terms with annotated genes: phospholipase C-activating angiotensin-activated signaling pathway (3)
